microRNA set: Gabra4
Species: Mus musculus
Database: miEAA, miRTarBase mature

microRNAs (1):
- mmu-miR-181a-5p
